Gene set: GOCC_DNA_LIGASE_III_XRCC1_COMPLEX
Species: Homo sapiens
Database: MSigDB 2026.2.Hs, GO cellular component
Description: DNA ligase III-XRCC1 complex
Exact source: GO:0070421

Members (7):
- POLB (DNA polymerase beta)
- TDP1 (tyrosyl-DNA phosphodiesterase 1)
- LIG3 (DNA ligase 3)
- XRCC1 (X-ray repair cross complementing 1)
- APTX (aprataxin)
- PNKP (polynucleotide kinase 3'-phosphatase)
- APLF (aprataxin and PNKP like factor)
